ventral posterior protocerebral neuroblast
Drosophila melanogaster, Alliance of Genome Resources curated wild-type expression

Neuroblast that is located in the ventral region of the posterior protocerebrum during the embryonic stage (Urbach et al., 2003).

Identifier: FBbt:00005921
Synonyms: Ppv neuroblast
Parent terms: is a posterior protocerebral neuroblast
Child terms with annotated genes: Ppv1 neuroblast (1); Ppv2 neuroblast (1); Ppv3 neuroblast (1)

Genes expressed here (1):
- toy (twin of eyeless): (embryonic stage 10, immunohistochemistry) PMID:19484263; (embryonic stage 9, immunohistochemistry) PMID:19484263

Further genes annotated to more specific terms (1):
- tll (tailless)
